GO term: riboflavin binding
Species: Nakaseomyces glabratus CBS 138
Database: Gene Ontology annotations
Description: Binding to riboflavin.
Identifier: GO:1902444
Parent terms: is a anion binding; is a heterocyclic compound binding
Aspect: molecular function
Evidence codes: IEA electronic annotation

Genes annotated directly (1):
- RIB4 (lumazine synthase RIB4): enables, IEA
